Organism: Caenorhabditis elegans
Source: Gene Ontology annotations
Aspect: molecular function
Evidence codes: IBA biological aspect of ancestor; IEA electronic annotation

Genes annotated directly (1):
- Y62E10A.13: enables, IEA; IBA

GO term: L-phosphoserine phosphatase activity
Catalysis of the reaction: O-phospho-L-serine + H2O = L-serine + phosphate, on a free amino acid.
Identifier: GO:0036424
Parent terms: is a phosphatase activity
